AARS2 (Homo sapiens): relations recorded in MSigDB transcription factor motif sets

AARS2 has its expression controlled by LEF1; MYOD1; ZHX2.